GO term: positive regulation of cytokine-mediated signaling pathway
Species: Bos taurus
Database: Gene Ontology annotations
Description: Any process that activates or increases the frequency, rate or extent of a cytokine mediated signaling pathway.
Identifier: GO:0001961
Synonyms: positive regulation of cytokine and chemokine mediated signaling pathway; positive regulation of cytokine mediated signaling pathway; positive regulation of cytokine mediated signalling pathway; up regulation of cytokine mediated signaling pathway; up-regulation of cytokine mediated signaling pathway; upregulation of cytokine mediated signaling pathway
Parent terms: is a regulation of cytokine-mediated signaling pathway; is a positive regulation of signal transduction; is a positive regulation of response to cytokine stimulus
Regulates: positively regulates cytokine-mediated signaling pathway
Child terms with annotated genes: positive regulation of type II interferon-mediated signaling pathway (3); positive regulation of type I interferon-mediated signaling pathway (13); positive regulation of interleukin-6-mediated signaling pathway (2); positive regulation of interleukin-4-mediated signaling pathway (2); positive regulation of tumor necrosis factor-mediated signaling pathway (7); positive regulation of macrophage migration inhibitory factor signaling pathway (2); positive regulation of interleukin-18-mediated signaling pathway (2)
Aspect: biological process
Evidence codes: IBA biological aspect of ancestor; IEA electronic annotation

Genes annotated directly (3):
- CD74 (CD74 molecule): involved in, IBA; IEA
- PARP14 (poly(ADP-ribose) polymerase family member 14): involved in, IEA
- PARP9 (poly(ADP-ribose) polymerase family member 9): involved in, IEA

Further genes annotated to more specific terms (26):
- ADAM10 (ADAM metallopeptidase domain 10)
- ADAM17 (ADAM metallopeptidase domain 17)
- C1QTNF4 (C1q and TNF related 4)
- CASP4 (caspase 4, apoptosis-related cysteine peptidase)
- CD40 (CD40 molecule)
- CPNE1 (copine 1)
- CXCR4 (C-X-C motif chemokine receptor 4)
- FADD (Fas associated via death domain)
- IKBKE (inhibitor of nuclear factor kappa B kinase subunit epsilon)
- LAPTM5 (lysosomal protein transmembrane 5)
- MMP12 (matrix metallopeptidase 12)
- MMP8 (matrix metallopeptidase 8)
- NLRC5 (NLR family CARD domain containing 5)
- RBM47 (RNA binding motif protein 47)
- RIPK1 (receptor interacting serine/threonine kinase 1)
- RNF220 (ring finger protein 220)
- STING1 (stimulator of interferon response cGAMP interactor 1)
- TBK1 (TANK binding kinase 1)
- TICAM2 (TIR domain containing adaptor molecule 2)
- TRAF2 (TNF receptor associated factor 2)
- TRIM41 (tripartite motif containing 41)
- TRIM56 (tripartite motif containing 56)
- TRIM6 (tripartite motif containing 6)
- TXK (TXK tyrosine kinase)
- WNT5A (Wnt family member 5A)
- ZBP1 (Z-DNA binding protein 1)
